Organism: Dictyostelium discoideum
Source: Gene Ontology annotations
Aspect: biological process
Evidence codes: IBA biological aspect of ancestor

Genes annotated directly (1):
- DDB_G0290275 (hypothetical protein): involved in, IBA

Further genes annotated to more specific terms (18):
- mps1 (TTK family protein kinase)
- DDB_G0279597 (hypothetical protein)
- DDB_G0273727 (DNA-binding HORMA domain-containing protein)
- bub3 (WD40 repeat-containing protein)
- anapc2 (anaphase promoting complex subunit 2)
- mad1 (mitotic spindle assembly checkpoint protein 1)
- ube2c (ubiquitin-conjugating enzyme E2)
- anapc5 (anaphase promoting complex subunit 5)
- DDB_G0288367 (hypothetical protein)
- DDB_G0270150 (centrosomal protein 103 kDa)
- bub1 (BUB family protein kinase)
- prpf4B (DYRK family protein kinase)
- anapc8 (anaphase promoting complex subunit 8)
- anapc3 (anaphase promoting complex subunit 3)
- anapc1 (anaphase promoting complex subunit 1)
- anapc6 (TPR repeat-containing protein)
- DDB_G0273201 (DNA-binding HORMA domain-containing protein)
- anapc11 (anaphase promoting complex subunit 11)

GO term: regulation of sister chromatid segregation
Any process that modulates the frequency, rate or extent of sister chromatid segregation.
Identifier: GO:0033045
Parent terms: is a regulation of chromosome organization; is a regulation of chromosome segregation
Regulates: regulates sister chromatid segregation
Child terms with annotated genes: negative regulation of sister chromatid segregation (9); regulation of mitotic sister chromatid segregation (10); metaphase/anaphase transition of cell cycle (3); regulation of metaphase/anaphase transition of cell cycle (15)
